quadriplegia
Homo sapiens, Alliance of Genome Resources disease annotations

Severe or complete loss of motor function in all four limbs which may result from BRAIN DISEASES; SPINAL CORD DISEASES; PERIPHERAL NERVOUS SYSTEM DISEASES; NEUROMUSCULAR DISEASES; or rarely MUSCULAR DISEASES. The locked-in syndrome is characterized by quadriplegia in combination with cranial muscle paralysis. Consciousness is spared and the only retained voluntary motor activity may be limited eye movements. This condition is usually caused by a lesion in the upper BRAIN STEM which injures the descending cortico-spinal and cortico-bulbar tracts.

Identifier: DOID:12835
Synonyms: flaccid quadriplegia; Flaccid Tetraplegia; Paralysis, Spinal, Quadriplegic; Quadriparesis; Quadriplegias; Spastic Quadriplegia
Parent terms: is a central nervous system disease; is a Paralysis
Child terms with annotated genes: neurodevelopmental disorder with poor growth, spastic tetraplegia, and hearing loss (1)
Evidence codes: IAGP association of genotype and phenotype

Associated genes (1):
- IL6 (interleukin 6): implicated, IAGP PMID:23415255

Further genes annotated to more specific terms (1):
- PSMC1 (proteasome 26S subunit, ATPase 1)
